Organism: Homo sapiens
Source: Enrichr library Rummagene signatures
Set type: gene sets mined from supplementary tables of open-access papers
Resource: https://rummagene.com/

Labelled down (677):
MT3 RND3 HLX CHMP4BP1 MRPS7 SRPX ZNF773 MLLT6 FAM117B RPS6KA2 MOCS1 HLA-DRB3 CYB561D1 TIPARP EHD1 PYHIN1 RGS16 UBE2L3 IFI44 CASP1 HLA-DRB1 ARHGAP21 ZNF518B SVIL PRUNE2
MAFB MSC TMEM100 IAH1 TMBIM6 IRX3 OSGIN1 LRRC37A STING1 TMEM150A MAP1LC3B2 DUSP1 OXSR1 TNFAIP6 RIOK3 APOBEC3G PTGS2 PLEKHA4 CNOT4 CHUK DDX41 MFSD12 TDG SHFL EXO5
ATP6V0D1 STAT1 TRIM38 PARP14 BMP2 SP100 HECTD3 UNC93B1 RNASE4 TNFRSF1B ST6GAL1 ZMAT3 GLRX TMEM63B SERTAD2 PTGER2 ENO2 WIPI2 IL6 XAF1 DUSP18 GADD45A CCL20 EPSTI1 LIPT1
SNX29P2 CPEB2 RNF213 CLPTM1L FBXO32 ATP6V1G1 ZDHHC17 FBXO33 NOL3 LRFN4 GCNT3 ABCA1 ELL MRI1 ANKRD37 YBX3 CPNE1 MTR MYPOP TPST2 WDR12 MNDA DDIT4L C2CD4B TMEM250
SLC19A3 CFAP69 FAM110B RASD1 PFKFB3 PPP2R5E PTBP3 SHROOM4 DDAH1 CLP1 SP110 HLA-DRB4 DAPK2 FRMD6 ARFGAP2 RSAD2 NCOA7 YWHAB DNM1L ADA MED28 TAX1BP3 SNX30 ZNF395 PALMD
SARAF ZNF473 ZCCHC14 ZFYVE26 CAMSAP2 ZNF607 MID1 ARID5B FGF11 PARP10 HBP1 JAG1 RO60 PLEKHA2 CHKB BUB3 RNF38 SCG2 FCGR2B TNFRSF10C SMOX ARHGEF3 LRRC37A2 SLC35A2 ANTXR1
CERT1 RAB22A APOBEC3H CBL DNAJA4 COMMD7 CYTH1 IL18BP NTN1 STK4 SLC2A1 CXCL16 AIDA CEP350 MXI1 PCNX4 ZBTB21 ATP6V0A1 OASL DAPK3 FILIP1L MICU1 DIP2B MKLN1 ARMC5
MCUR1 WTAP RUNX1 OPTN MT2A LY6E MAOA WBP1L TMEM245 ZEB2 TRIM66 RAMAC RAB23 TNFSF12-TNFSF13 CHMP4B FAM174B ZMYND15 AMDHD2 GLIS3 LAG3 PHC2 RNF114 PSD4 IRX6 NSMAF
HIF1A UROS RGL1 NPC1 CDC14B PFKFB4 DENR NACC2 CNN2 DBT GALC APOBEC3F MT1X PEX19 STX12 ATP6V1D ARSA TNIP1 ARMC1 LIPA H2AC8 ADGRG1 PTP4A2 ARHGAP22 PARP9
RNMT LRRC37A3 SUPV3L1 RTL8C RGCC GLIPR2 DICER1 CLEC16A CNIH1 STC2 IRS2 IRF1 SLC2A14 PDPK1 DUSP10 RTL8B CCT2 TNFAIP3 PIM1 MED29 DEPP1 IRAK3 WSB1 RPS6KB1 STEAP3
UNC45A FCGR2C OSR1 CLDN23 ARHGEF7 MAP1LC3B CYP26A1 H1-2 TPTEP2-CSNK1E NCOA4 DHX37 ARRDC2 GLB1 RAB38 MAFG KHDRBS3 KCNQ3 WDR59 FAM53C BCKDHA RGS2 PARP12 LYN SETMAR AARS1
VBP1 VEGFA NECAP1 IFIT3 CA12 AK3 PLEKHF1 WASL RALGDS GPD1L CRK SMAP2 EFNA4 PLEKHO1 HINT3 TRIM69 MTPN GBP1 SPRED1 SLC2A5 BTG1 G0S2 HDHD5 H2BC5 BCL2L13
RHOU SLC2A3 SELENOF SLU7 PIP4P1 ATP6V1A SLC7A5 PLIN2 ALDH1A3 DDX60 ACSS2 ATG2A GEM MKRN4P NFKB1 LRRC37B PSMA6 ENAH SYTL2 APPL1 H2AC18 ST3GAL1 TNFSF12 BCL6 CCL8
ZFP36L1 FRMD8P1 SSTR2 NCK1 SOD2 ACOT2 CCL2 TSPAN5 TGIF1 ZZZ3 YAP1 CXCL12 H2AC19 TNFRSF10D PMP22 CDS2 DEF8 TRMT112 TRIM33 LPIN1 CLIP1 TXNIP MRPL13 APOBEC3D DHX32
CEMIP TYMP IFIH1 TEAD2 SHC1 CDC14C RNF44 SLC5A8 IRAK2 CBLB COL4A1 H1-10 CCNT1 TOM1 HELZ2 NR3C1 ETS1 THAP12 NARF SOX4 ALDH3A2 SLC35D2 TMOD1 SOCS3 ADARB1
PTPRE H2AC4 MCOLN2 TRIB1 ANKRD28 UHMK1 PEX5 GARRE1 OAS1 AKAP11 VPS51 PRPSAP1 AGRN IFITM3 HLA-DRB5 MBP TRIM25 DDIT3 ACOT1 RNF31 PIGA SLC61A1 MRPL14 RHOT1 LBP
TLE4 SS18 ARHGEF2 MCRIP1 APH1B CRISPLD2 TRIM13 XPO5 LACTB ADD3 TNFSF13B LRRC32 LRFN3 RIN2 TOLLIP XPR1 ABL1 PLEKHB2 PNPLA7 ISCU FBXO21 TBC1D9B CNOT8 ADAM17 ADAR
MED9 RBP1 GBP2 GFRA2 SBNO2 PUM1 IFITM1 N4BP2L2 NUMB MAP3K8 FOS CEBPB TBL1Y PDE4B NSF FAF2 PDPN MMP1 MRGBP IFI44L STMN3 RUBCNL MKNK1 GDF15 JAK1
HFE TNFRSF10A TNFAIP1 NDP NSMF CSNK1E BET1 ARHGAP12 SLX9 TULP4 SLC25A23 TBC1D16 ELAPOR2 TCF4 CLTA GPR88 YPEL5 MATN2 CISD1 ZFHX3 WARS1 RASSF5 RETREG1 MAPKAPK2 PPFIBP1
FRMD8 LANCL1 B4GALT3 POLR3A RNF170 RCL1 MAFF TNFRSF14 LONP2 EI24 RAI14 STEAP2 PLK2 IFIT2 CYFIP2 ITGB8 PPP1R15A IMP3 TRIB3 GXYLT1 KLHL24 CLCN7 DENND5B NPEPPS HMOX1
ZNF263 CDKN1A MFSD1 HK1 RSPO3 ETV6 NAMPT TENT5C PIP4K2A WDR36 BST2 NFIL3 TLE1 NFX1 SDHAF2 PRKCD TMEM140 RAMACL FCGR2A HECA TRIM21 MKRN1 ANKRD10 ACSL3 PSMB9
BEND5 PRDM1 SIN3A PPP1R21 STC1 PPP1R2 MOB1A SNX29 DDIT4 IGF2BP2 NFKBIZ SYNJ2BP HOPX PHLDA1 STXBP5 EDEM1 MOCOS ENTPD3 OAS2 TGFBRAP1 TFAM PHF11 DPYSL3 BIRC3 BMPR2
RTL8A INSIG1 KDSR PLA2G15 BASP1 LHFPL2 SLC25A24 HERC6 NMB USP4 FOXN3 ATXN7L3 PTGER4 SGIP1 SPRY4 ISG20 FOXD1 MRPL44 ZFP91 MED20 AKNA CDK19 TRAFD1 BNIP3L MED30
WDR5 GBP3 ATP9A NET1 FTH1 ABHD17C IRF7 MSANTD3 RNF34 GPR19 TCF12 PPP1R2B TXNRD1 RAB21 STAT2 MARCKSL1 RIGI ABTB3 SLFN5 KYNU FYCO1 PTGFR H2AC20 CAP1 VCPIP1
PGM2L1 CA9 SECISBP2L RRAD UPF2 JUNB ZNF419 TMEM158 FNIP2 ANKRD12 IER3 ABI1 TAP1 CRBN TBL1X PAK2 KCNJ2 BCL3 FBXW11 IRF2BP2 UGCG KIF1B GID8 ZFAND2B CD44
ARHGAP28 JARID2 DUSP5 NIPA2 AP2S1 OBI1 TNFRSF10B BRPF3 ERRFI1 CBX7 UBE2L6 PPP1R2P1 ICA1L KANSL1 CDK18 RAB8B EIF2AK2 APOBEC3B OAS3 IFI35 EVI2A SLC39A14 ZDHHC7 ACTA2 MVP
LCLAT1 ANKIB1 ATP6V1B2 HIVEP1 STAT5A NOS2 FBXO34 H1-0 C2CD2 MMP13 FAM43A PAG1 FCMR UBE2L5 HTR2A PLPP3 NKIRAS2 SPSB1 CYP26B1 GPT2 PDPK2P H2BC13 HOXC6 TMEM203 PI4KB
SELENOT KCTD20

Gene list: PMC7566571-supp 075176.120 Supplemental Tables.xlsx-Supplemental Table S4-Down With -3P 1 In HAC Vs Con 693
Study: PMC7566571
